Organism: Arabidopsis thaliana
Source: Gene Ontology annotations
Aspect: biological process
Evidence codes: IDA direct assay; IEA electronic annotation; IGI genetic interaction; IMP mutant phenotype; TAS traceable author statement

Genes annotated directly (9):
- AHBP-1B (bZIP transcription factor family protein): acts upstream of negative effect, IGI with TGA6, OBF5 PMID:36232932
- CBP60G (Cam-binding protein 60-like G): acts upstream of or within, IMP PMID:19214217
- EDS16 (ADC synthase superfamily protein): acts upstream of or within, IMP PMID:11734859; TAS PMID:15842626 | involved in, IEA
- EDS5 (MATE efflux family protein): acts upstream of or within, IMP PMID:10449575 | involved in, IDA PMID:23757404
- EPS1 (HXXXD-type acyl-transferase family protein): acts upstream of or within, IMP PMID:19036031
- ICS2 (isochorismate synthase 2): involved in, IEA
- NFXL1 (NF-X-like 1): acts upstream of or within, IMP PMID:18069941
- NLA (SPX (SYG1/Pho81/XPR1) domain-containing protein): acts upstream of or within, IMP PMID:18753285
- PHB3 (prohibitin 3): acts upstream of or within, IMP PMID:29438088

GO term: salicylic acid biosynthetic process
The chemical reactions and pathways resulting in the formation of salicylic acid (2-hydroxybenzoic acid), a derivative of benzoic acid.
Identifier: GO:0009697
Synonyms: salicylate biosynthetic process; salicylic acid anabolism; salicylic acid biosynthesis; salicylic acid formation; salicylic acid synthesis
Parent terms: is a salicylic acid metabolic process; is a phenol-containing compound biosynthetic process; is a monocarboxylic acid biosynthetic process
